Organism: Sus scrofa
Source: Gene Ontology annotations
Aspect: molecular function
Evidence codes: IEA electronic annotation

Genes annotated directly (1):
- DTX3L: enables, IEA

GO term: histone H4K91 ubiquitin ligase activity
Catalysis of the transfer of a ubiquitin molecule to histone 4 at the lysine-91 residue.
Identifier: GO:0141000
Synonyms: histone H4-K91 ubiquitin ligase activity; histone ubiquitin ligase activity (H4-K91 specific)
Parent terms: is a histone H4 ubiquitin ligase activity
